# bone morphogenesis

Organism: Mus musculus
Source: Gene Ontology annotations
Aspect: biological process
Evidence codes: IBA biological aspect of ancestor; IEA electronic annotation; IGI genetic interaction; IMP mutant phenotype; ISO sequence orthology; ISS sequence or structural similarity

The process in which bones are generated and organized.

Genes annotated directly (39):
- Cst5 (cystatin D): involved in, IMP (occurs in trabecular bone) PMID:16680148
- Pappa2 (pappalysin 2): acts upstream of or within, IMP PMID:23457539
- Col9a1 (collagen, type IX, alpha 1): acts upstream of or within, IGI with Comp PMID:18191556
- Actn3 (actinin alpha 3): involved in, IMP PMID:21784188
- Msx2 (msh homeobox 2): acts upstream of or within, IGI with Msx1 PMID:17693062 | involved in, IEA
- Ripply1 (ripply transcriptional repressor 1): acts upstream of or within, IGI with Ripply2 PMID:20346937; IMP PMID:20346937
- Tfap2a (transcription factor AP-2, alpha): involved in, IMP PMID:8622766
- T (brachyury, T-box transcription factor T): acts upstream of or within, IGI with Sp5 PMID:11071760
- Glg1 (golgi apparatus protein 1): acts upstream of or within, IMP PMID:20530870
- Cyp26b1 (cytochrome P450, family 26, subfamily b, polypeptide 1): involved in, IEA; ISO
- Ripply2 (ripply transcriptional repressor 2): acts upstream of or within, IGI with Ripply1 PMID:20346937
- Gusb (glucuronidase, beta): acts upstream of or within, IGI with Tlr4 (occurs in femur) PMID:20018674; IGI with Tlr4 (occurs in face) PMID:20018674; IMP (occurs in humerus) PMID:25559179; IMP (occurs in tibia) PMID:25559179; 2 more
- Ski (ski proto-oncogene): acts upstream of or within, IMP PMID:9284043
- Tlr4 (toll-like receptor 4): acts upstream of or within, IGI with Gusb (occurs in femur) PMID:20018674; IGI with Gusb (occurs in face) PMID:20018674
- Dhrs3 (dehydrogenase/reductase 3): acts upstream of or within, IMP (results in morphogenesis of C1 vertebra) PMID:24005908; IMP (results in morphogenesis of C2 vertebra) PMID:24005908
- Cited2 (Cbp/p300-interacting transactivator, with Glu/Asp-rich carboxy-terminal domain, 2): acts upstream of or within, IMP PMID:20549734
- Atg9a (autophagy related 9A): involved in, IMP PMID:27811852
- Osr2 (odd-skipped related 2): involved in, IMP PMID:17547533
- Msx1 (msh homeobox 1): acts upstream of or within, IMP PMID:12489152; IMP PMID:16330189; IGI with Msx2 PMID:17693062 | involved in, IEA
- Sp5 (trans-acting transcription factor 5): acts upstream of or within, IGI with T PMID:11071760
- Fgfr3 (fibroblast growth factor receptor 3): acts upstream of or within, IMP PMID:19407216 | involved in, IMP PMID:20582225; IEA
- Dlx5 (distal-less homeobox 5): acts upstream of or within, IMP PMID:16330189
- Has2 (hyaluronan synthase 2): acts upstream of or within, IMP PMID:21246657
- Ltf (lactotransferrin): involved in, ISS; IEA; ISO
- Rarg (retinoic acid receptor, gamma): acts upstream of or within, IGI with Cdx1 PMID:11784046; IMP PMID:11784046; IMP PMID:8388780
- Cdx1 (caudal type homeobox 1): acts upstream of or within, IGI with Rarg PMID:11784046; IMP PMID:11784046
- Sfrp4 (secreted frizzled-related protein 4): involved in, IMP PMID:27355534; IEA; ISO
- Comp (cartilage oligomeric matrix protein): acts upstream of or within, IGI with Col9a1 PMID:18191556
- Mmp13 (matrix metallopeptidase 13): involved in, ISS; IEA; ISO
- Pax1 (paired box 1): acts upstream of or within, IMP PMID:7607069
- Acp5 (acid phosphatase 5, tartrate resistant): acts upstream of or within, IMP PMID:8898228
- Atg9b (autophagy related 9B): involved in, ISS
- Ext1 (exostosin glycosyltransferase 1): acts upstream of or within, IMP (part of bone development) PMID:20080592; IMP (part of limb development) PMID:20404326
- Chsy1 (chondroitin sulfate synthase 1): acts upstream of or within, IMP (results in morphogenesis of skeleton) PMID:22280990
- Ltbp3 (latent transforming growth factor beta binding protein 3): acts upstream of or within, IMP PMID:11790802; IMP PMID:20530870
- Fgfr2 (fibroblast growth factor receptor 2): acts upstream of or within, IMP PMID:10518547
- Ift80 (intraflagellar transport 80): acts upstream of or within, IMP PMID:21227999
- Lrp5 (low density lipoprotein receptor-related protein 5): involved in, IEA; ISO
- Ifitm5 (interferon induced transmembrane protein 5): involved in, IMP PMID:20838829; IBA; IEA; ISO

Further genes annotated to more specific terms (78):
- Mef2d (myocyte enhancer factor 2D)
- Axin2 (axin 2)
- Sik3 (SIK family kinase 3)
- Nab2 (Ngfi-A binding protein 2)
- Runx2 (runt related transcription factor 2)
- Carm1 (coactivator-associated arginine methyltransferase 1)
- Phospho1 (phosphatase, orphan 1)
- Col2a1 (collagen, type II, alpha 1)
- Zmpste24 (zinc metallopeptidase, STE24)
- Npr2 (natriuretic peptide receptor 2)
- Creld2 (cysteine-rich with EGF-like domains 2)
- Csgalnact1 (chondroitin sulfate N-acetylgalactosaminyltransferase 1)
- Gli3 (GLI-Kruppel family member GLI3)
- Serpinh1 (serine (or cysteine) peptidase inhibitor, clade H, member 1)
- Tmem119 (transmembrane protein 119)
- Bmp6 (bone morphogenetic protein 6)
- Foxn3 (forkhead box N3)
- Fgf18 (fibroblast growth factor 18)
- Nab1 (Ngfi-A binding protein 1)
- Bpnt2 (3'(2'), 5'-bisphosphate nucleotidase 2)
- Ext2 (exostosin glycosyltransferase 2)
- Hoxa11 (homeobox A11)
- Sox9 (SRY (sex determining region Y)-box 9)
- Mmp14 (matrix metallopeptidase 14 (membrane-inserted))
- Scube2 (signal peptide, CUB domain, EGF-like 2)
- Bmp4 (bone morphogenetic protein 4)
- Cer1 (cerberus 1, DAN family BMP antagonist)
- Ihh (Indian hedgehog)
- Nppc (natriuretic peptide type C)
- Rarb (retinoic acid receptor, beta)
- Stc1 (stanniocalcin 1)
- Tgfb1 (transforming growth factor, beta 1)
- Smpd3 (sphingomyelin phosphodiesterase 3, neutral)
- Enpp1 (ectonucleotide pyrophosphatase/phosphodiesterase 1)
- Hspg2 (perlecan (heparan sulfate proteoglycan 2))
- Pex7 (peroxisomal biogenesis factor 7)
- Nfix (nuclear factor I/X)
- Col10a1 (collagen, type X, alpha 1)
- Pthlh (parathyroid hormone-like peptide)
- Foxc1 (forkhead box C1)
- Thbs3 (thrombospondin 3)
- Bmpr1b (bone morphogenetic protein receptor, type 1B)
- Scx (scleraxis scleraxis bHLH transcription factor)
- Tmem107 (transmembrane protein 107)
- Matn1 (matrilin 1, cartilage matrix protein)
- Ctdspl2 (CTD small phosphatase like 2)
- Dspp (dentin sialophosphoprotein)
- Hoxd11 (homeobox D11)
- Atf2 (activating transcription factor 2)
- Mmp16 (matrix metallopeptidase 16)
- Shox2 (SHOX homeobox 2)
- Cbs (cystathionine beta-synthase)
- Thbs1 (thrombospondin 1)
- Galnt3 (polypeptide N-acetylgalactosaminyltransferase 3)
- Insig1 (insulin induced gene 1)
- Fgf4 (fibroblast growth factor 4)
- Inppl1 (inositol polyphosphate phosphatase-like 1)
- Trip11 (thyroid hormone receptor interactor 11)
- Tifab (TRAF-interacting protein with forkhead-associated domain, family member B)
- Alpl (alkaline phosphatase, liver/bone/kidney)
- Megf8 (multiple EGF-like-domains 8)
- Frem1 (Fras1 related extracellular matrix protein 1)
- Mef2c (myocyte enhancer factor 2C)
- Insig2 (insulin induced gene 2)
- Bmpr2 (bone morphogenetic protein receptor type 2)
- Gnas (GNAS complex locus)
- Neurog1 (neurogenin 1)
- Trpv4 (transient receptor potential cation channel, subfamily V, member 4)
- Rara (retinoic acid receptor, alpha)
- Col13a1 (collagen, type XIII, alpha 1)
- Col3a1 (collagen, type III, alpha 1)
- Rab23 (RAB23, member RAS oncogene family)
- Tgfbr2 (transforming growth factor, beta receptor II)
- Fosl2 (fos-like antigen 2)
- Col27a1 (collagen, type XXVII, alpha 1)
- Poc1a (POC1 centriolar protein A)
- Col1a1 (collagen, type I, alpha 1)
- Twist1 (twist basic helix-loop-helix transcription factor 1)

Identifier: GO:0060349
Parent terms: is a animal organ morphogenesis; part of skeletal system morphogenesis; part of bone development
Child terms with annotated genes: endochondral bone morphogenesis (75); membrane bone morphogenesis (1); craniofacial suture morphogenesis (18)
